Organism: Homo sapiens
Source: GenCC gene-disease validity submissions

Genes (1):
- LDB3 (LIM domain binding 3): strong (autosomal recessive, ClinGen) PMID:10391924 PMID:10427098; strong (autosomal recessive, PanelApp Australia) PMID:14660611 PMID:14662268

Disease: cardiomyopathy, dilated, 2l
Identifier: MONDO:0979236
